Organism: Saccharomyces cerevisiae S288C
Source: Gene Ontology annotations
Aspect: molecular function
Evidence codes: IDA direct assay

Genes annotated directly (1):
- SAW1 (DNA-binding protein SAW1): enables, IDA PMID:23299942

GO term: 5'-flap-structured DNA binding
Binding to a 5'-flap structure in DNA. A DNA flap structure is one in which a single-stranded 5'-end of DNA or RNA protrudes from a double-stranded DNA molecule. 5'-flap structures can be formed during DNA repair or lagging strand synthesis; in the latter case RNA flaps form from lagging strand RNA primers.
Identifier: GO:0070338
Parent terms: is a flap-structured DNA binding
